GLIS1 (GLIS family zinc finger 1)
Homo sapiens, ChEA3 tissue library, heart

Content: genes co-expressed with the factor in samples of this tissue

Co-expressed genes (300):
SUSD2 LRP1 FBLN2 COL6A2 TIMP1 TWIST2 MXRA8 OSR2 DACT2 GJD3 COL6A1 IGFBP6 HSPG2 GDF5 TRAM2 UNC93B1 ADAMTS2 AHRR FAM20C LGALS1 G6PD MAN2B1 CALHM2 IL13RA2 EHD2
PRR15 EPS8 IGFBP4 AOX1 AHR SLC6A4 WFDC3 PNMA2 HMCN1 COL5A1 TSPAN4 GGN SBSN VASN LRRC17 SMARCD2 GPR158 ADORA2B CERCAM VKORC1 HTRA1 AP2A1 QSOX1 SHC1 CLEC11A
VAX2 B3GNT9 ALDH1A3 MELTF THEM5 CAVIN3 P4HB SARDH NUMBL ANGPTL4 PTGER2 CST2 CHST2 TNFRSF1A GPRC5A RCN3 AK8 GLT8D2 PPL MVP RNPEP EVC KCNS1 C2CD4D CD248
CYP26B1 COL6A3 MMP17 SLC38A10 AC098614.2 CFAP300 S100A3 NHLRC4 H2AJ COL5A2 PCDHGA12 DOK1 RIN1 SLC9D1 MPG EVA1B CPD SRPX SELENOM FBN1 PYCARD STK17B NAGLU TPBG PNLDC1
FRMD8 SUMF2 PLOD1 MRC2 SLC45A1 TSPAN8 ARPC1B CST1 PDLIM2 TOX2 LOXL1 KCNS2 IRAK1 LXN SCARF2 PTGIS NBL1 AMOTL2 PRR7 ABCC1 TM9SF1 SLC2A10 RABAC1 CHPF EMILIN1
PMM1 LOXL2 VIM GGTLC4P STX1A PAMR1 DAGLB VGLL3 NXPH4 GPRIN1 AP2S1 COL4A2 SPOCK1 TMEM115 SYDE1 PXDN SHISAL1 MYC AADAC DGKQ FKBP10 CDC42EP1 RPS6KA2 AXL CA12
RAC2 TMEM130 MICAL1 DEPTOR WNT7A TMSB10 CYTH3 CYBA CLMP LMNA PHLDA1 GLIS3 TNFRSF21 SLC52A2 YDJC CDC42EP2 ERFE TRADD TBC1D16 CUL4B FUT2BP ALG1 RBCK1 PRKCA MN1
HPS6 ANKRD26P1 PMCH SNX33 LAMC1 FN1 OSR1 ETHE1 XPC SIX2 DKK1 TMEM250 CCDC71L RHBDF1 ESYT1 SERINC2 TGFBI KAZALD1 RGS20 COL1A2 ATP8B2 CCDC74A TWSG1 PID1 AFAP1
SH3BGRL3 VWCE GFPT2 CD99 SNED1 ABC13-48559800H2.1 TSPO SPSB1 MSC FAM194C RAB34 TWF1 LRRC15 NLRP1 BAX LAMB1 YAP1P1 SNAPC2 NAGS ABCA1 ATL3 CBLN3 KISS1 SVEP1 PPP1R18
NUDT18 ATP13A1 CPA5 SPRN PLOD3 HGF EDEM1 IL10RB DSEL RAB36 NTN4 KIRREL1 RASA3 SEC61A1 LRP11 BLOC1S3 GALNT2 IL1R1 LASP1 HRH1 PLAT GSDME ROM1 SLC1A5 FAM53A
BOK ABHD14B MYOF PNPLA6 AC073621.2 LMF2 COL3A1 ISLR SLC45A3 SLC25A43 SMIM3 SLC1A1 SLC66A3 SDF4 DPYSL2 BMP6 STEAP1 SIGMAR1 NAGPA CCDC71 CARD19 INMT MMP19 TMEM43 UBE2Z
CD44 LY6E GHDC UCN2 MAN1B1 CAVIN1 PCOLCE SERPINA9 SNAI2 HEG1 PAPPA PRR16 MARVELD1 DDX49 BMP1 EPHX1 AC112198.1 PLIN3 PLXNB2 CCN2 SLC66A1LP ASL COL1A1 NQO1 TRIP6
